Organism: Homo sapiens
Source: miEAA, miRWalk GO mature

microRNAs (4):
hsa-let-7b-5p hsa-miR-107 hsa-miR-27b-3p hsa-miR-103a-3p

microRNA set: GO0034875 caffeine oxidase activity
